Organism: Mus musculus
Source: Rat Genome Database disease ontology annotations
Evidence codes: IAGP association of genotype and phenotype; ISO sequence orthology

Genes annotated directly (1):
- Ddb2 (damage specific DNA binding protein 2): IAGP from MouseDO; ISO from OMIM; ISO from ClinVar PMID:10777490; 1 more

Disease: xeroderma pigmentosum group E
A xeroderma pigmentosum characterized by a mild phenotype that has material basis in homozygous mutation in the DDB2 gene on chromosome 11p11.
Identifier: DOID:0110846
Synonyms: Xeroderma Pigmentosum, Complementation Group E; Xeroderma Pigmentosum V; XP5; XPE; XP, Group E
Parent terms: is a xeroderma pigmentosum
